Organism: Homo sapiens
Source: Enrichr library Pfam InterPro Domains
Set type: genes whose proteins contain a domain or belong to a family
Resource: ftp://ftp.ebi.ac.uk/pub/databases/interpro/

Genes (66):
MICAL2, LMCD1, LASP1, PDLIM2, LMX1A, ISL2, LMO2, FHL1, LPXN, LHX4, LIMS2, PRICKLE4, CSRP2, FBLIM1, LPP, ABLIM3, LHX6, PXN, PRICKLE1, LMO4, PDLIM3, MICALL2, LHX2, MICALL1, PDLIM1,
ISL1, FHL2, LIMS3, LIMCH1, CRIP3, AJUBA, LDB3, NRAP, LHX1, LHX9, LHX3, ABLIM2, LIMS1, LMO7, PRICKLE3, PRICKLE2, LHX5, PDLIM7, IPR001781, FHL3, LHX8, LIMK1, TRIP6, CRIP1, MICAL1,
PDLIM4, ZYX, LMO3, ABLIM1, LMO1, CSRP1, MICAL3, TES, LIMA1, LIMK2, CRIP2, PDLIM5, CSRP3, LIMD1, LIMD2, TGFB1I1

Gene set: LIM Zn bd
